Relations of Homo sapiens MRPL22 in MSigDB transcription factor motif sets, through Pathway Commons

MRPL22 has its expression controlled by NRF1.